Organism: Homo sapiens
Source: Enrichr library DisGeNET
Set type: genes associated with a disease
Resource: https://www.disgenet.org

Genes (21):
EXTL3, RPS27, SUMF1, ARSB, GNS, SGSH, GNPTAB, OGA, CSF2, IDUA, FUT1, EXT1, LAMC2, ITGAM, HGSNAT, EXTL2, EXT2, TTK, IDS, MPEG1, NAGLU

Set: Mucopolysaccharidosis Type IIIA
